regulation of spindle assembly
Danio rerio, Gene Ontology annotations

Any process that modulates the rate, frequency or extent of spindle assembly. Spindle assembly is the aggregation, arrangement and bonding together of a set of components to form the spindle, the array of microtubules and associated molecules that serves to move duplicated chromosomes apart.

Identifier: GO:0090169
Synonyms: regulation of spindle formation
Parent terms: is a regulation of spindle organization; is a regulation of organelle assembly
Regulates: regulates spindle assembly
Child terms with annotated genes: regulation of mitotic spindle assembly (4); positive regulation of spindle assembly (2)
Aspect: biological process
Evidence codes: IBA biological aspect of ancestor

Genes annotated directly (1):
- senp6a (SUMO specific peptidase 6a): involved in, IBA

Further genes annotated to more specific terms (6):
ccsapa, nat9, sass6, stil, tpra, tprb
